AIRE (autoimmune regulator)
Homo sapiens, ChEA3, GTEx co-expression library

Content: the 300 genes whose expression follows the factor's most closely across GTEx samples

Co-expressed genes (300):
PNMA6F CALY HAP1 NAP1L5 TUBB3 RTP5 UCHL1 B4GAT1 PNMA5 INPP5F GABRA3 PNMA8B NGB PNMA2 DLX1 SYNGR3 CNGB1 LY6H DIRAS3 VWC2L RAB3C FNDC9 TUBB2A SMIM10L2B TMEM130
SLC22A17 PABPC1L2B FBLL1 TMEM196 LINC01166 VSTM5 VAT1L EFNB3 ATCAY MAP2 ADGRA1 GRM7 OTP LINC01930 SEZ6L PNMA3 GAP43 ZDHHC22 CALCR NRSN1 PRKAR1B BEX4 PITHD1 NAP1L3 BEX1
INSM2 CENPVL3 ZCCHC12 ATP1A3 TMEM59L CSMD3 MORN4 SORCS3 PABPC1L2A PODXL2 KCNIP1 INA ACOT7 SMIM17 SOX1 GAD1 SMIM29 PRDM12 SLC9A6 FAIM2 BEX5 PCDH19 CSMD2 TERF2IP GPR45
CSTPP1 DACH2 ASIC2 RHBDD2 ADGRB1 STMN3 GRIK1 ATP13A2 DCX TCEAL7 APBA1 NALF1 MAGEE1 RTN3 C2CD4C NCAM2 DNER ZBTB8B ACHE DSCAM FNDC10 PNMA8A LRRC4B B3GAT2 SMIM10L2A
DNAJC6 NRG3 SGSM1 BEX2 LIMK1 PREPL PSMD10 ECE2 PIANP SNCG LRRC55 TMEM17 RTL1 SCN3A RAB6B PHYHIPL KIF1A RADX GPRASP2 MAP1LC3A SCG2 FAM219A EPB41L1 SNU13 CELF5
MLLT11 ATP6V1A UNC5D ELAVL4 SCOC PEA15 ELAVL2 CD200 PLPPR5 SYT5 TSPYL4 PTPRN2 ELFN2 NORAD MDGA2 CTXN2 C12orf76 PLPPR3 LINC00237 KNCN CELF4 GABRG2 TAGLN3 PCSK1 GNG4
SARAF GRIN3A USP11 SYP HMGCLL1 CSRNP3 SV2A CDIP1 VSTM2A SHISA7 PRKACB KIF21A NECAP1 REEP2 ITM2C CCDC184 GSX1 ASTN1 GRIN2D RALYL MOAP1 ADCYAP1R1 LRFN5 LRRTM2 KIAA0930
SLC17A6 SLC35F1 FAM169A NECAB2 LRRC4C KIF3A MAPRE3 SYT17 LSAMP RUFY3 KCNC4 VGF GDAP1 YWHAG GET1 CXXC4 TMEM179 TMEFF2 PEG3 LUZP2 MANEAL C2orf80 MAP1A ZNF890P TACR3
ARF3 TMIE NYAP1 ARL6IP1 MAGEL2 SEC61A2 PPP2R2B TVP23A SLC7A14 BEX3 GRID1 DCLK2 BRINP3 NPSR1 SULT4A1 NSG2 SYT13 YWHAE NSF PTPRA PAK3 GDI1 DCLK1 VMA21 ADCYAP1
NR4A2 TMEM255A FSD1 GRIK4 LINC02525 LINC01122 ARHGEF4 CHRNB2 TAFA5 MAP7D2 ATP6V0A1 CNTNAP2 TUBA1A MMP17 NAPB KIFAP3 CEP15 PGM2L1 TNR MAPK10 TMEFF1 CASKIN1 GNAO1 SYN1 TM2D3
TCEAL6 AGBL4 BAALC RAB6A LINC01234 DLL3 SNX10 BSCL2 FBXO2 PRXL2B HS3ST4 TPPP KCNQ3 CADPS JAKMIP1 CDK5R2 MAP2K4 SLC2A13 GABARAPL2 CSPG5 FAM120A2P TSR2 PPP2R2C B4GALNT4 STMN2
SLC6A11 DPF1 OPRK1 KIF3C CLIP2 CENPVL1 STOML1 RAB3A DPYSL2 PNMA6A CDK5 LMTK3 NAP1L2 GLRA2 CHST1 YWHAH MAP6 SOX11 DLG2 SERPINI1 BAALC-AS2 KIAA0319 ZFR2 LINC01574 KBTBD6
